Relations of Homo sapiens ARL8B in curated interaction databases, through Pathway Commons

ARL8B interacts with A2M (IntAct) [PMID 17174955]; ACTB (IntAct) [PMID 17174955]; AGR2 (BioGRID) [PMID 30575818]; AKAP8 (BioGRID) [PMID 35844135]; ALPI (IntAct/BioGRID) [PMID 28514442]; ALPP (IntAct) [PMID 17174955]; AMH (IntAct/BioGRID) [PMID 21988832]; ANXA9 (BioGRID) [PMID 33961781]; APOD (IntAct) [PMID 17174955]; APP (BioGRID) [PMID 21832049]; APPL1 (BioGRID) [PMID 35271311]; ARFGEF3 (BioGRID) [PMID 35844135]; ARL8A (BioGRID) [PMID 33961781, 35271311]; ARMC6 (BioGRID) [PMID 33961781]; ARPC1A (BioGRID) [PMID 35271311]; ARPC2 (BioGRID) [PMID 35271311]; ARPC5L (BioGRID) [PMID 35271311]; ASAH1 (IntAct) [PMID 17174955]; ASIC4 (BioGRID) [PMID 33961781]; ATP2A1 (BioGRID) [PMID 33961781]; ATP5F1A (IntAct) [PMID 17174955]; ATP5F1B (IntAct) [PMID 17174955]; ATP5MF (IntAct/BioGRID/HPRD) [PMID 16169070]; ATP6V0A1 (BioGRID) [PMID 35271311]; ATP6V0D1 (IntAct) [PMID 17174955].
ARL8B interacts with ATP6V1A (IntAct/BioGRID) [PMID 17174955, 35844135]; ATP6V1B1 (BioGRID) [PMID 21674799]; ATP6V1B2 (IntAct) [PMID 17174955]; AZU1 (IntAct) [PMID 17174955]; BAIAP2 (BioGRID) [PMID 35271311]; BIRC6 (BioGRID) [PMID 35844135]; BLTP3A (BioGRID) [PMID 35844135]; BTN3A3 (IntAct/BioGRID) [PMID 21988832]; C1orf35 (BioGRID) [PMID 33961781]; CAMSAP1 (BioGRID) [PMID 35844135]; CAMSAP3 (BioGRID) [PMID 35271311]; CAPN6 (IntAct) [PMID 17174955]; CC2D1A (BioGRID) [PMID 35844135]; CCAR2 (BioGRID) [PMID 35844135]; CCT3 (BioGRID) [PMID 35844135]; CDC34 (BioGRID) [PMID 29564676]; CDC42 (BioGRID) [PMID 31871319]; CFTR (IntAct) [PMID 36012204]; CGAS (BioGRID) [PMID 30471916]; CIDEB (IntAct/BioGRID) [PMID 32296183]; CKMT1A (IntAct) [PMID 17174955]; CKMT1B (IntAct) [PMID 17174955]; CLDND1 (BioGRID) [PMID 33961781]; CLEC4A (BioGRID) [PMID 33961781]; CMPK1 (BioGRID) [PMID 35844135].
ARL8B interacts with CPLX3 (IntAct/BioGRID) [PMID 28514442, 33961781]; CRLF2 (BioGRID) [PMID 33961781]; CTSG (IntAct) [PMID 17174955]; CYB5R3 (BioGRID) [PMID 31536960]; CYLD (BioGRID) [PMID 35844135]; CYP11A1 (IntAct) [PMID 17174955]; CYP19A1 (IntAct) [PMID 17174955]; DDOST (IntAct) [PMID 17174955]; DDX39A (BioGRID) [PMID 32393512]; DGUOK (IntAct/BioGRID) [PMID 26186194, 28514442]; DHX9 (BioGRID) [PMID 35844135]; DLEU1 (IntAct/HPRD) [PMID 16169070]; DLST (IntAct) [PMID 17174955]; DNAAF2 (IntAct/BioGRID) [PMID 26186194, 28514442]; DSCAM (BioGRID) [PMID 35844135]; DUSP19 (BioGRID) [PMID 27432908]; DUSP9 (BioGRID) [PMID 27432908]; DYNC1LI2 (BioGRID) [PMID 35844135]; EEF2K (BioGRID) [PMID 35844135]; ELAVL1 (BioGRID) [PMID 19322201]; EMD (BioGRID) [PMID 35844135]; ENTPD2 (BioGRID) [PMID 33961781]; ETFA (BioGRID) [PMID 26344197]; EXOSC10 (BioGRID) [PMID 35844135]; EZH2 (BioGRID) [PMID 36517590].
ARL8B interacts with FLG2 (BioGRID) [PMID 35844135]; FOS (BioGRID) [PMID 33961781]; FOXN3 (BioGRID) [PMID 33961781]; FOXS1 (IntAct/BioGRID) [PMID 25609649]; G3BP1 (IntAct) [PMID 34901782]; GAB2 (BioGRID) [PMID 35844135]; GAPDH (IntAct) [PMID 17174955]; GATAD1 (BioGRID) [PMID 35271311]; GBA1 (IntAct/BioGRID) [PMID 17174955, 27173435]; GLB1 (IntAct) [PMID 17174955]; GORASP2 (BioGRID) [PMID 35844135]; GRIPAP1 (BioGRID) [PMID 35844135]; GRPR (IntAct/BioGRID) [PMID 28514442, 33961781]; GUSB (IntAct) [PMID 17174955]; HCCS (IntAct/BioGRID) [PMID 27173435]; HSPA5 (IntAct) [PMID 17174955]; HSPD1 (IntAct) [PMID 17174955]; IGF2R (BioGRID) [PMID 35844135]; IL17RC (IntAct/BioGRID) [PMID 28514442]; INPP5K (BioGRID) [PMID 28325809]; ITGB1 (BioGRID) [PMID 35844135]; KDM3B (BioGRID) [PMID 35844135]; KIF20A (BioGRID) [PMID 35844135]; KLC2 (BioGRID) [PMID 35271311]; KLRB1 (BioGRID) [PMID 33961781].
ARL8B interacts with KLRD1 (BioGRID) [PMID 33961781]; LAMP1 (BioGRID) [PMID 35271311]; LAMP3 (IntAct/BioGRID) [PMID 28514442]; LAMTOR1 (BioGRID) [PMID 35844135]; LAMTOR2 (BioGRID) [PMID 35271311]; LBR (BioGRID) [PMID 35844135]; LEMD3 (BioGRID) [PMID 35844135]; LGALS9 (BioGRID) [PMID 31995728]; LMO7 (BioGRID) [PMID 35271311]; LRBA (BioGRID) [PMID 35844135]; LRRK2 (BioGRID) [PMID 31046837]; LRRN4CL (BioGRID) [PMID 33961781]; MAOA (IntAct) [PMID 17174955]; MAPRE1 (BioGRID) [PMID 35844135]; MARK2 (BioGRID) [PMID 35271311]; MAS1 (IntAct/BioGRID) [PMID 28514442]; MAVS (BioGRID) [PMID 35844135]; MBNL1 (BioGRID) [PMID 33961781]; MCCC1 (BioGRID) [PMID 35844135]; METTL14 (BioGRID) [PMID 36597993]; MGST1 (BioGRID) [PMID 31536960]; MINDY2 (IntAct/BioGRID) [PMID 26186194, 28514442]; MPO (IntAct) [PMID 17174955]; MYO6 (BioGRID) [PMID 35844135]; NPC1 (BioGRID) [PMID 33144569].
ARL8B interacts with NXPE2 (BioGRID) [PMID 33961781]; OAZ3 (IntAct/BioGRID) [PMID 28514442]; OCLN (BioGRID) [PMID 35844135]; OVOL2 (BioGRID) [PMID 35896951]; P2RX6 (BioGRID) [PMID 33961781]; PCDHB3 (BioGRID) [PMID 33961781]; PCDHGB1 (IntAct/BioGRID) [PMID 28514442]; PDCD6IP (BioGRID) [PMID 35271311]; PEMT (BioGRID) [PMID 33961781]; PHF11 (BioGRID) [PMID 33961781]; PIGT (BioGRID) [PMID 33961781]; PIP4P1 (BioGRID) [PMID 35271311]; PLD5 (BioGRID) [PMID 33961781]; PLEKHM1 (BioGRID) [PMID 28325809, 36282215]; PLEKHM2 (BioGRID) [PMID 35844135, 36282215]; PMAIP1 (BioGRID) [PMID 32913203]; PMEL (IntAct/BioGRID) [PMID 28514442]; PPP2R2B (BioGRID) [PMID 33961781]; PRKN (BioGRID) [PMID 35256949]; PRTN3 (IntAct) [PMID 17174955]; PTBP3 (IntAct) [PMID 22575643]; PTPN13 (BioGRID) [PMID 35844135]; PUS3 (BioGRID) [PMID 35844135]; RAB14 (BioGRID) [PMID 36282215]; RAB29 (IntAct/BioGRID) [PMID 28514442].
ARL8B interacts with RAB2A (BioGRID) [PMID 26344197]; RAB7A (BioGRID) [PMID 26344197, 28325809, 29360040, 35271311]; RAB8A (IntAct) [PMID 26824392]; RAC2 (BioGRID) [PMID 31871319]; RAET1E (IntAct/BioGRID) [PMID 28514442]; RAF1 (BioGRID) [PMID 35271311]; RBM5 (BioGRID) [PMID 35844135]; RHOA (BioGRID) [PMID 31871319]; RHOB (BioGRID) [PMID 31871319]; RHOC (BioGRID) [PMID 31871319]; RHOG (BioGRID) [PMID 31871319]; RHOJ (BioGRID) [PMID 31871319]; RNF4 (BioGRID) [PMID 29180619]; RPL9 (BioGRID) [PMID 35844135]; RPL9P7 (BioGRID) [PMID 35844135]; RPL9P8 (BioGRID) [PMID 35844135]; RUFY1 (BioGRID) [PMID 35844135, 36282215]; RUFY3 (BioGRID) [PMID 35844135, 36282215]; SARAF (BioGRID) [PMID 33961781]; SCAMP1 (BioGRID) [PMID 35844135]; SCARB2 (IntAct) [PMID 17174955]; SDF4 (IntAct/BioGRID) [PMID 26186194, 28514442, 33961781]; SEC22B (BioGRID) [PMID 35844135]; SERBP1 (BioGRID) [PMID 33961781]; SGO2 (IntAct/BioGRID) [PMID 26186194, 28514442, 33961781].
ARL8B interacts with SLC25A5 (IntAct) [PMID 17174955]; SLC25A6 (IntAct) [PMID 17174955]; SLC26A6 (BioGRID) [PMID 33961781]; SLC30A1 (BioGRID) [PMID 35844135]; SLC30A8 (IntAct/BioGRID) [PMID 32296183]; SPG21 (BioGRID) [PMID 35271311]; SPRTN (BioGRID) [PMID 33567341]; SRPRB (IntAct/BioGRID) [PMID 26186194, 28514442, 33961781]; SSR4 (BioGRID) [PMID 26344197]; SSTR1 (BioGRID) [PMID 33961781]; SSUH2 (BioGRID) [PMID 33961781]; STIM1 (BioGRID) [PMID 35844135]; STS (IntAct) [PMID 17174955]; STX7 (BioGRID) [PMID 35271311]; SYTL4 (BioGRID) [PMID 35844135]; TACC3 (BioGRID) [PMID 35844135]; TBC1D22B (IntAct/BioGRID) [PMID 28514442]; TBC1D4 (BioGRID) [PMID 35271311]; TGFBR1 (BIND/HPRD) [PMID 15761153]; TMEM14B (IntAct/BioGRID) [PMID 32296183]; TMEM192 (BioGRID) [PMID 35271311]; TMTC4 (BioGRID) [PMID 33961781]; TNFSF8 (BioGRID) [PMID 33961781]; TPP1 (IntAct) [PMID 17174955]; TRAPPC4 (BioGRID) [PMID 35271311].
ARL8B interacts with TRAPPC8 (BioGRID) [PMID 35271311]; TRIM67 (BioGRID) [PMID 36215168]; TSPAN10 (BioGRID) [PMID 33961781]; TUBB (BioGRID/HPRD) [PMID 15331635]; USP14 (BioGRID) [PMID 30425250]; USP19 (BioGRID) [PMID 35844135]; USP34 (BioGRID) [PMID 35844135]; UTP18 (BioGRID) [PMID 35844135]; VAMP7 (BioGRID) [PMID 35271311]; VDAC1 (IntAct) [PMID 17174955]; VDAC2 (BioGRID) [PMID 31536960]; VDAC3 (BioGRID) [PMID 31536960]; VPS29 (BioGRID) [PMID 35271311]; VPS35 (BioGRID) [PMID 35271311]; VPS41 (BioGRID) [PMID 25908847]; VPS4A (IntAct/BioGRID) [PMID 26186194, 28514442]; WRN (BioGRID) [PMID 35844135]; WWP1 (BioGRID) [PMID 29635000]; YWHAB (BioGRID) [PMID 35271311]; YWHAE (BioGRID) [PMID 35271311]; YWHAG (BioGRID) [PMID 35271311]; YWHAH (BioGRID) [PMID 35271311]; YWHAQ (BioGRID) [PMID 35271311]; YWHAZ (BioGRID) [PMID 35271311]; ZC3HAV1 (BioGRID) [PMID 35844135].
ARL8B interacts with ZC3HC1 (BioGRID) [PMID 33961781]; ZNF638 (BioGRID) [PMID 35844135].